thyroiditis
Xenopus laevis, Alliance of Genome Resources disease annotations

Inflammatory diseases of the THYROID GLAND. Thyroiditis can be classified into acute (THYROIDITIS, SUPPURATIVE), subacute (granulomatous and lymphocytic), chronic fibrous (Riedel's), chronic lymphocytic (HASHIMOTO DISEASE), transient (POSTPARTUM THYROIDITIS), and other AUTOIMMUNE THYROIDITIS subtypes.

Identifier: DOID:7166
Parent terms: is a thyroid gland disease; is a Inflammation
Child terms with annotated genes: autoimmune thyroiditis (28)
Evidence codes: IEA electronic annotation

Associated genes (2):
- ifng.L (interferon gamma L homeolog): implicated via orthology, IEA based on IFNG (Hsa)
- ifng.S (interferon gamma S homeolog): implicated via orthology, IEA based on IFNG (Hsa)

Further genes annotated to more specific terms (26):
- tg.L (thyroglobulin L homeolog)
- cd40.S (CD40 molecule, TNF receptor superfamily member 5 S homeolog)
- mbl2.L (mannose binding lectin 2 L homeolog)
- cd40lg.S (CD40 ligand (TNF superfamily, member 5, hyper-IgM syndrome) S homeolog)
- ptpn22.L (protein tyrosine phosphatase non-receptor type 22 L homeolog)
- hspd1.L (heat shock protein family D (Hsp60) member 1 L homeolog)
- ctla4.S (cytotoxic T-lymphocyte associated protein 4 S homeolog)
- il6.S (interleukin 6 S homeolog)
- tshr.L (thyroid stimulating hormone receptor L homeolog)
- cat.2.S (catalase, gene 2 S homeolog)
- cd40.L (CD40 molecule, TNF receptor superfamily member 5 L homeolog)
- cat.3.L (catalase, gene 3 L homeolog)
- cat.L (catalase, gene 1 L homeolog)
- lrp2.L (LDL receptor related protein 2 L homeolog)
- esr2.L (estrogen receptor 2 L homeolog)
- cat.2.L (catalase, gene 2 L homeolog)
- fas.S (Fas cell surface death receptor S homeolog)
- ctla4.L (cytotoxic T-lymphocyte associated protein 4 L homeolog)
- tlr3.L (toll like receptor 3 L homeolog)
- cd40lg.L (CD40 ligand (TNF superfamily, member 5, hyper-IgM syndrome) L homeolog)
- cat.3.S (catalase, gene 3 S homeolog)
- tshr.S (thyroid stimulating hormone receptor S homeolog)
- zfat.L (zinc finger and AT-hook domain containing L homeolog)
- hspd1.S (heat shock protein family D (Hsp60) member 1 S homeolog)
- bank1.L (B cell scaffold protein with ankyrin repeats 1 L homeolog)
- il6.L (interleukin 6 L homeolog)
